Compounds and their targets, Probes & Drugs
Organism: Homo sapiens

PD182036: HSD17B10 (biochemical pActivity 4.5); ADORA2A (cellular pActivity 7.72); ADORA1 (cellular pActivity 7.97)
WAY-332897: HSD17B10 (biochemical pActivity 4.5); ALDH1A1 (biochemical pActivity 4.65); AMPC (biochemical pActivity 5.5)
WAY-314170: HSD17B10 (biochemical pActivity 4.5); CASP1 (biochemical pActivity 4.6)
WAY-627267: HSD17B10 (biochemical pActivity 4.5); HPGD (biochemical pActivity 4.45); KDM4E (biochemical pActivity 4.55)
WAY-307189: HSD17B10 (biochemical pActivity 4.5); HPGD (biochemical pActivity 4.55)
PD231768: HSD17B10 (biochemical pActivity 4.5); LEF (biochemical pActivity 5.3); MAPK1 (biochemical pActivity 5.6)
PD233283: HSD17B10 (biochemical pActivity 4.5); LMNA (biochemical pActivity 5.2); TP53 (biochemical pActivity 6.8)
ACETANILIDE: HSD17B10 (biochemical pActivity 4.5); NAPRT (biochemical pActivity 9.0)
WAY-117885: HSD17B10 (biochemical pActivity 4.5); POLB (biochemical pActivity 4.55)
WAY-236837: HSD17B10 (biochemical pActivity 4.5); RORC (biochemical pActivity 5.5); ALOX15 (biochemical pActivity 4.7)
TMQ: HSD17B10 (biochemical pActivity 4.55); CYP3A4 (biochemical pActivity 5.0); ALDH1A1 (biochemical pActivity 4.4)
PD227389: HSD17B10 (biochemical pActivity 4.55); TSHR (biochemical pActivity 4.6)
WL-231219: HSD17B10 (biochemical pActivity 4.6); AMPC (biochemical pActivity 4.0)
WAY-320276: HSD17B10 (biochemical pActivity 4.6); LEF (biochemical pActivity 5.3)
ginkgolide B: HSD17B10 (biochemical pActivity 4.6); PTAFR (biochemical pActivity 6.1)
ML212 Analog: HSD17B10 (biochemical pActivity 4.7)
PD226086: HSD17B10 (biochemical pActivity 4.7)
PD231887: HSD17B10 (biochemical pActivity 4.7); AMPC (biochemical pActivity 4.25)
Folcisteine: HSD17B10 (biochemical pActivity 4.7); FFP (biochemical pActivity 4.7)
WAY-352264: HSD17B10 (biochemical pActivity 4.7); IMPA1 (biochemical pActivity 6.0)
PALDA: HSD17B10 (biochemical pActivity 4.8)
PD231120: HSD17B10 (biochemical pActivity 4.8)
PD132143: HSD17B10 (biochemical pActivity 4.9); CHRM1 (biochemical pActivity 6.8)
PD226528: HSD17B10 (biochemical pActivity 4.9); TSHR (biochemical pActivity 4.5)
PD233944: HSD17B10 (biochemical pActivity 5.0)
PD230462: HSD17B10 (biochemical pActivity 5.0); CASP1 (biochemical pActivity 5.7); CASP7 (biochemical pActivity 5.7)
PD232642: HSD17B10 (biochemical pActivity 5.0); FFP (biochemical pActivity 4.55); ALDH1A1 (biochemical pActivity 4.35)
PD233062: HSD17B10 (biochemical pActivity 5.0); TGR (biochemical pActivity 4.6)
WAY-334402: HSD17B10 (biochemical pActivity 5.1)
PD232424: HSD17B10 (biochemical pActivity 5.1); HPGD (biochemical pActivity 4.85); ALDH1A1 (biochemical pActivity 4.5)
MMV006937: HSD17B10 (biochemical pActivity 5.1); TP53 (biochemical pActivity 5.45)
PD119880: HSD17B10 (biochemical pActivity 5.3); CDC25B (biochemical pActivity 5.02; cellular pActivity 5.28); CDC25A (biochemical pActivity 5.43)
PD226920: HSD17B10 (biochemical pActivity 5.4)
PD230498: HSD17B10 (biochemical pActivity 5.4); HPGD (biochemical pActivity 4.55); ALDH1A1 (biochemical pActivity 5.25)
PD231706: HSD17B10 (biochemical pActivity 5.4); PKM (biochemical pActivity 4.5); FTL (biochemical pActivity 4.9)
WAY-624938: HSD17B10 (biochemical pActivity 5.5)
PD230051: HSD17B10 (biochemical pActivity 5.5); KDM4E (biochemical pActivity 5.5); RAB9A (biochemical pActivity 5.65)
PD228017: HSD17B10 (biochemical pActivity 5.6); ALDH1A1 (biochemical pActivity 4.4)
PD232893: HSD17B10 (biochemical pActivity 5.9)
PD209953: HSD17B10 (biochemical pActivity 6.47); MAOA (biochemical pActivity 5.24)
